Gene set: hsa-miR-1207-3p
Species: Homo sapiens
Database: Harmonizome dataset TargetScan Predicted Nonconserved microRNA Targets
Link: http://www.targetscan.org/cgi-bin/targetscan/vert_70/targetscan.cgi?mirg=hsa-miR-1207-3p
Set type: microRNA
Association: target gene-microRNA associations predicted using nonconserved miRNA seed sequences
Measurement: association by computational motif search

Genes (629):
GPRASP1, PAIP2, RPS23, NOL4, MRPS10, PARP11, RBL2, MTF2, POLR3A, ARID4A, TMEM156, DNAJC13, BRINP2, PTGER3, MCRS1, MORN4, ST7L, MAOB, RPS6KA5, PGAP6, KLK10, LYZ, RASGRF1, PNO1, LRRK1,
FAM161A, GSTM3, EMCN, ARL11, SERPINB11, SLC25A48, PAFAH1B2, C9orf78, GALC, LYPLA1, PLIN2, SLC5A7, TP53BP2, CENPU, ANKRD65, UQCRC2, CRTC3, PDE6D, ASCC1, MRPS27, SHC1, GNB1L, PKDCC, TPM1, ZNF471,
EXT2, ESRP2, ENDOV, CUX2, CCHCR1, EDF1, DEDD2, DEPDC5, ARHGAP6, UBXN8, PAX3, WASL, PLCB3, CLPP, RPS20, PHF8, ORC1, TMEM215, LANCL3, TMEM18, DDI1, ADPRS, TRIM4, ZFP82, PDPN,
GTF2IRD2, ETV5, PHGR1, C14orf119, KDM5A, PIK3R1, OTUD1, APOBEC3F, KLK2, APOBEC3G, ABI3, CAPN9, ZBTB39, MPPE1, MCOLN2, TMEM139, MOV10, ZNF34, DAOA, MPRIP, DIO1, AFG3L2, DCAF8, CNGB1, PHKB,
TMEM106A, CRACDL, CCDC83, MYD88, EXOSC6, SRGAP1, DPP9-AS1, CTSD, CYB5R3, BPY2, NTF4, CHST6, EFNB3, PLPP2, GTF2IRD2B, PDE8B, TTC7B, KRT83, OR2F1, RNF212, BPY2C, BPY2B, KCNK5, STN1, SEC14L2,
POTEM, SLC43A3, ZNF248, GNPTG, MAP1B, GNA13, TMEM255A, TARS2, SULF1, GGT5, DLG5, KIF24, TNNC1, HOXA13, CCNG2, ZMYM4, XRN2, FBXL4, BCL2L13, KMT2E, UBE2V2, SAXO6, CREBRF, PAPSS1, HUS1,
FAM168B, ZNF641, CDCA8, SLC7A11, SNX19, UTP18, PPM1H, UBE2L3, DUSP4, GREM1, CLCNKB, ADGRL4, TMEM252, CLCNKA, CSNK1A1L, MYCL, EXOSC2, SIM1, SLC11A1, IFT46, CCNC, SMIM24, TKTL1, THEM6, SPON1,
FBN2, SREBF1, BTN3A3, APOL4, LRG1, VPS37A, GLCCI1, SEPTIN2, NTSR2, TMEM63A, IRAK4, GABPA, AMER2, OTULIN, IRGQ, NUP58, SART3, NDUFC2, PGF, JAK1, TRAPPC10, SLC25A17, MBTD1, GDF7, P2RX2,
OPTN, CCDC134, UTY, TBC1D30, CHST13, MRC2, TEKTL1, ZFR2, CD300LG, EDNRB, ARV1, MAP2K2, DUSP6, NCAN, AK2, EXOC4, COPG2, TOP3A, ADCY5, PID1, JPT2, RGPD5, TTL, CDH24, ARL14,
MACROH2A1, RAB23, SEC14L5, HS6ST3, DCAF5, GPRC5B, LIN52, ARHGAP24, NEDD9, RGPD4, FRMD7, KATNIP, CCNA2, GORAB, RCL1, LUZP1, IKZF3, MTDH, CLVS2, RFX7, SLX4, RALGDS, MACROD2, TSNARE1, OXNAD1,
DRG2, CXCR4, ADM5, APOL2, APOL3, KCNS1, IPPK, STEAP4, RGPD6, VASN, ZDHHC18, RGPD8, UBASH3B, TSPYL5, CEACAM6, GCC2, CCDC3, PHF14, TRIM7, PRORP, TRIM40, DHRSX, GJA9, KRT82, LRRC20,
RBM18, ETFRF1, RPA4, ABCB11, EPB41L4A, DNAJB7, NUDT7, CSMD3, EEF2, FRAT2, MRFAP1, PBK, ZBTB6, ACP4, TMCO4, ADA2, AUTS2, KIAA0232, CREB3L2, APOL1, KDM3B, UBE2E2, ACKR3, TRMT44, WDR43,
BTN3A2, TTLL11, VPS26C, LBR, RELL2, ADH7, DPYSL2, SLC15A1, TRIM16, MYO5C, ZNF76, MAP7D2, MAP7D3, PLXDC1, REPIN1, CCDC62, TRIM16L, RBMS1, VSIG10, ARSL, TACR1, C2CD2, STX1A, GLI2, ALDH7A1,
SEPTIN5, APOBEC4, AIFM2, SNUPN, BNC1, DOK2, CENPK, TIGD7, PDCD7, EFHD1, CHST12, DACT1, SCN3B, HACE1, NRK, FNIP2, FOSB, HGH1, AP3M1, SLC25A37, HRK, SLC27A3, PIF1, OPA3, SLC25A29,
MXRA7, CPA4, GCGR, BLOC1S6, NAA40, DGAT2, MINDY4, GHDC, BTBD19, CTSB, IL5RA, C20orf203, SLC66A1LP, EZH2, ARMC10, ABHD10, CHST7, PAFAH1B1, PATL1, ARL3, TRIM32, AQP11, SNX4, ANO2, SASH3,
LBP, NIT1, SORCS1, FRMD8, DBX2, SORBS1, CUL4A, LEMD2, MPDU1, WWC1, SRM, LRGUK, EPCIP, OAS3, NR4A3, SLC13A1, ANKLE1, CNNM1, FLT1, TBC1D16, RAB39B, PLA2G6, FAM234B, SPOCK2, SCRT1,
PAXIP1, COX15, SULF2, ADM2, RCC1, TBX21, TLE3, COL18A1, KIAA1671, MPV17L, PAK2, KLHL35, POU3F1, SNX20, PPARD, TGFBR3, HDAC6, HEBP1, PIK3C2A, TXN2, NRSN1, MED9, INPP5E, SLC35F2, COLQ,
STOML1, SFTPB, SLC7A1, SPATA13, CMKLR1, SGK2, MBTPS1, CA13, PHF20L1, GARIN1B, PTGER2, TAF1L, KAT6B, MMP19, ALDH1A2, GPC2, RPS6KB1, RSU1, DERL2, ATP8B3, PSAPL1, BTN2A2, FPR3, HLA-DPA1, C6orf89,
CHST9, OTOF, KRTAP5-7, AAGAB, KY, NAPA, TSPEAR, PXMP4, LRRC58, CLIP4, FBXO21, TMEM81, RAB7A, ARHGEF18, DCANP1, DIPK1C, GPRASP3, ILDR2, HMBOX1, MMACHC, PADI3, TCF7L2, ERLEC1, FYTTD1, CTXN2,
DDHD2, C2CD4C, PRC1, GON4L, EGFR, SLC26A2, OTOP2, TOM1, KNG1, MYORG, RFC1, RNF144B, ANKRD36B, TTC22, ACVR1, ACTL10, ELOF1, B4GALNT2, SAMD12, SLC25A39, RAB36, ZNF81, IDE, TRIM66, EZR,
FHIP1A, SOAT1, KATNAL2, PKLR, CYGB, BAG1, GANAB, F7, USP51, AK4, C3orf22, PXDN, FANCD2, DLD, CELF1, PARN, ATXN7L1, PRR5L, NF2, MLLT10, VAX1, CNDP2, ERBB3, MARCHF9, SRPRA,
RTEL1, SECISBP2L, MYO1D, ZC3H12D, KRTAP5-4, RALB, IL6R, FRMPD2, HACL2, CRX, UBR2, NDUFB4, SYT11, SLC34A1, KLHDC8A, POLR3E, GYPE, TRAM1, RASGRF2, OGFOD2, SEC63, RTTN, TRAPPC6B, ADAMTS14, KAT2B,
DIP2C, ZNF304, UBXN10, GNAT1, NOTCH2NLA, ECE2, KIAA0930, ARSI, DDIT4, APRT, SLC47A1, CCDC14, DEDD, PLGLB2, TRIM65, TXNL4A, ENY2, CBX5, RAB9B, ANKRD39, LY86, PLGLB1, RHBG, EIF2AK2, EIF2A,
PDLIM7, C1orf216, FAM3D, IQCK, BTN2A1, GNA12, LAMC2, PDCD6, GAD2, PARP9, ESAM, CAMK2N1, SLC2A10, PAGR1, P3H4, SLC13A3, CLDN19, WNT8A, BPNT2, SERHL2, RALGAPB, VCF2, BTN3A1, MBNL1, TRAF1,
NFATC2IP, FAM163A, TOR1B, RAB14, TTC31, SDHC, RNASEH2C, NFATC4, PIN4, CDKL2, SPRED2, DNAJB2, PACS2, ADARB1, AOC3, TANGO6, TMEM42, NEK11, KIF17, POLH, MUCL3, TBC1D9B, HPCAL4, RBM4, COMMD9,
IDS, ADAMTS18, INPP5J, P2RX6
